# terminal bouton (GO:0043195)

Organism: Homo sapiens
Source: miEAA, GO Annotations indirect mature

microRNAs (520):
hsa-miR-448, hsa-miR-3675-5p, hsa-miR-7155-5p, hsa-miR-4691-5p, hsa-miR-4700-5p, hsa-miR-18b-5p, hsa-miR-105-5p, hsa-miR-1286, hsa-miR-431-5p, hsa-miR-145-3p, hsa-miR-5694, hsa-miR-7160-5p, hsa-miR-1323, hsa-miR-3663-3p, hsa-miR-4698, hsa-miR-875-3p, hsa-miR-1245a, hsa-miR-29a-5p, hsa-miR-6759-3p, hsa-miR-151a-5p, hsa-miR-6813-3p, hsa-miR-526b-5p, hsa-miR-18a-3p, hsa-miR-4421, hsa-miR-6071,
hsa-miR-4466, hsa-miR-4771, hsa-miR-20b-5p, hsa-miR-6780a-3p, hsa-miR-943, hsa-miR-766-3p, hsa-miR-519a-3p, hsa-miR-3689d, hsa-miR-874-5p, hsa-miR-6732-3p, hsa-miR-4292, hsa-miR-6836-3p, hsa-miR-1260a, hsa-miR-3652, hsa-miR-6781-3p, hsa-miR-4295, hsa-miR-548o-3p, hsa-miR-3175, hsa-miR-4515, hsa-miR-622, hsa-miR-4664-5p, hsa-miR-6878-3p, hsa-miR-665, hsa-miR-484, hsa-miR-1269a,
hsa-miR-4649-3p, hsa-miR-4529-5p, hsa-miR-1288-3p, hsa-miR-5189-5p, hsa-miR-1343-3p, hsa-miR-612, hsa-miR-6791-5p, hsa-miR-744-5p, hsa-miR-6873-3p, hsa-miR-335-5p, hsa-miR-6793-3p, hsa-miR-548aa, hsa-miR-329-3p, hsa-miR-6867-5p, hsa-miR-5009-5p, hsa-miR-4524b-3p, hsa-miR-410-3p, hsa-miR-7856-5p, hsa-miR-6791-3p, hsa-miR-4747-5p, hsa-miR-301a-3p, hsa-miR-3671, hsa-miR-1281, hsa-miR-33a-3p, hsa-miR-6501-5p,
hsa-miR-1278, hsa-miR-6838-5p, hsa-miR-1260b, hsa-miR-3650, hsa-miR-130a-3p, hsa-miR-186-5p, hsa-miR-485-5p, hsa-miR-3187-3p, hsa-miR-6799-5p, hsa-miR-4639-5p, hsa-miR-324-3p, hsa-miR-15a-5p, hsa-miR-454-3p, hsa-miR-147a, hsa-miR-7153-3p, hsa-miR-367-5p, hsa-miR-377-3p, hsa-miR-4758-5p, hsa-miR-6773-3p, hsa-miR-3123, hsa-miR-106a-5p, hsa-miR-6736-5p, hsa-miR-372-5p, hsa-miR-409-3p, hsa-miR-338-3p,
hsa-miR-4796-3p, hsa-miR-6733-5p, hsa-let-7f-2-3p, hsa-miR-4467, hsa-miR-130b-5p, hsa-miR-4426, hsa-miR-1255b-2-3p, hsa-miR-4727-5p, hsa-miR-6516-5p, hsa-miR-1207-5p, hsa-miR-92a-1-5p, hsa-miR-5685, hsa-miR-3200-5p, hsa-miR-371b-5p, hsa-miR-6757-3p, hsa-miR-3178, hsa-miR-8485, hsa-miR-1306-5p, hsa-miR-16-5p, hsa-miR-541-5p, hsa-miR-653-3p, hsa-miR-190a-3p, hsa-miR-548ap-3p, hsa-miR-6836-5p, hsa-miR-6752-3p,
hsa-miR-663a, hsa-miR-519c-3p, hsa-miR-617, hsa-miR-25-5p, hsa-miR-3187-5p, hsa-miR-4497, hsa-miR-6807-5p, hsa-miR-525-3p, hsa-miR-7-5p, hsa-let-7a-2-3p, hsa-miR-148a-5p, hsa-miR-301b-3p, hsa-miR-4524a-5p, hsa-miR-582-3p, hsa-miR-5193, hsa-miR-548t-3p, hsa-miR-4539, hsa-miR-4477b, hsa-miR-4307, hsa-miR-4486, hsa-miR-587, hsa-miR-5589-5p, hsa-miR-532-3p, hsa-miR-6742-3p, hsa-miR-143-5p,
hsa-miR-3664-3p, hsa-miR-26a-1-3p, hsa-miR-9500, hsa-miR-7703, hsa-miR-5196-3p, hsa-miR-136-5p, hsa-miR-1908-5p, hsa-miR-365b-3p, hsa-miR-4722-5p, hsa-miR-192-5p, hsa-miR-92b-3p, hsa-miR-3064-3p, hsa-miR-889-5p, hsa-miR-33a-5p, hsa-miR-1267, hsa-miR-3140-3p, hsa-miR-3150a-3p, hsa-miR-6872-3p, hsa-miR-4463, hsa-miR-4753-3p, hsa-miR-221-5p, hsa-miR-6819-5p, hsa-miR-6801-3p, hsa-miR-3920, hsa-miR-6763-5p,
hsa-miR-215-5p, hsa-miR-205-5p, hsa-miR-23a-5p, hsa-miR-2276-3p, hsa-miR-5787, hsa-miR-6860, hsa-miR-6792-3p, hsa-miR-1914-5p, hsa-miR-3692-5p, hsa-miR-6515-3p, hsa-miR-4284, hsa-miR-27a-3p, hsa-miR-6817-3p, hsa-miR-3155b, hsa-miR-3135b, hsa-miR-939-3p, hsa-miR-3141, hsa-miR-1277-5p, hsa-miR-1193, hsa-miR-497-5p, hsa-miR-7853-5p, hsa-miR-155-5p, hsa-miR-424-5p, hsa-miR-4695-3p, hsa-miR-548m,
hsa-miR-3622b-3p, hsa-miR-5011-5p, hsa-miR-106b-5p, hsa-miR-6809-3p, hsa-miR-1208, hsa-miR-3163, hsa-miR-497-3p, hsa-miR-6826-3p, hsa-miR-373-5p, hsa-miR-6747-3p, hsa-miR-4524b-5p, hsa-miR-8084, hsa-miR-1224-3p, hsa-miR-4793-3p, hsa-miR-6893-5p, hsa-miR-6778-3p, hsa-miR-1269b, hsa-miR-625-3p, hsa-miR-608, hsa-miR-500a-5p, hsa-miR-3177-5p, hsa-miR-3666, hsa-miR-25-3p, hsa-miR-1304-3p, hsa-miR-26a-5p,
hsa-miR-6089, hsa-miR-5581-3p, hsa-miR-888-5p, hsa-miR-1228-3p, hsa-miR-4659a-3p, hsa-miR-580-5p, hsa-miR-34a-5p, hsa-miR-3667-3p, hsa-miR-6877-3p, hsa-miR-6734-3p, hsa-miR-675-5p, hsa-miR-455-3p, hsa-miR-1343-5p, hsa-miR-6875-3p, hsa-miR-193b-3p, hsa-miR-3934-3p, hsa-miR-27b-3p, hsa-miR-106a-3p, hsa-miR-526b-3p, hsa-miR-6509-3p, hsa-miR-2355-5p, hsa-miR-6787-5p, hsa-miR-1285-3p, hsa-miR-744-3p, hsa-miR-658,
hsa-miR-586, hsa-miR-4763-3p, hsa-miR-504-3p, hsa-miR-634, hsa-miR-3929, hsa-miR-6720-5p, hsa-miR-26a-2-3p, hsa-miR-8058, hsa-miR-363-3p, hsa-miR-4465, hsa-miR-1178-3p, hsa-miR-4522, hsa-miR-629-5p, hsa-miR-5697, hsa-miR-196a-3p, hsa-miR-6728-3p, hsa-miR-149-5p, hsa-miR-6765-3p, hsa-miR-4695-5p, hsa-miR-8070, hsa-miR-548ah-5p, hsa-miR-1272, hsa-miR-223-5p, hsa-miR-7156-3p, hsa-miR-8064,
hsa-miR-1238-3p, hsa-miR-32-5p, hsa-miR-26b-5p, hsa-miR-802, hsa-miR-6819-3p, hsa-miR-6808-5p, hsa-miR-539-5p, hsa-miR-3960, hsa-miR-6775-5p, hsa-miR-1913, hsa-miR-122-5p, hsa-miR-340-5p, hsa-miR-574-5p, hsa-miR-4529-3p, hsa-miR-4640-5p, hsa-miR-221-3p, hsa-miR-30d-5p, hsa-miR-6508-3p, hsa-miR-3153, hsa-miR-8073, hsa-miR-6074, hsa-miR-195-5p, hsa-miR-4726-5p, hsa-miR-6748-3p, hsa-miR-3663-5p,
hsa-miR-4686, hsa-miR-2277-5p, hsa-miR-4311, hsa-miR-7111-3p, hsa-miR-1297, hsa-miR-6131, hsa-miR-6499-3p, hsa-miR-508-5p, hsa-miR-6505-5p, hsa-miR-4687-3p, hsa-miR-4690-3p, hsa-miR-101-3p, hsa-miR-331-3p, hsa-miR-7110-3p, hsa-miR-8079, hsa-miR-425-5p, hsa-miR-4757-5p, hsa-miR-3190-5p, hsa-miR-1226-3p, hsa-miR-6738-3p, hsa-miR-3922-3p, hsa-miR-6832-3p, hsa-miR-367-3p, hsa-miR-128-3p, hsa-miR-3919,
hsa-miR-4731-5p, hsa-let-7g-3p, hsa-miR-940, hsa-miR-6881-3p, hsa-miR-877-5p, hsa-miR-4261, hsa-miR-6727-3p, hsa-miR-4430, hsa-miR-580-3p, hsa-miR-505-5p, hsa-miR-24-3p, hsa-miR-3065-5p, hsa-miR-338-5p, hsa-miR-375-3p, hsa-miR-519b-3p, hsa-miR-3664-5p, hsa-miR-30c-5p, hsa-miR-1976, hsa-miR-3176, hsa-miR-3127-3p, hsa-miR-6801-5p, hsa-miR-4756-3p, hsa-miR-3609, hsa-miR-23b-5p, hsa-miR-6086,
hsa-miR-486-3p, hsa-miR-18a-5p, hsa-miR-4789-5p, hsa-miR-5590-3p, hsa-miR-6839-3p, hsa-miR-93-3p, hsa-miR-3659, hsa-miR-30b-5p, hsa-miR-5699-3p, hsa-miR-6721-5p, hsa-miR-6512-3p, hsa-miR-545-5p, hsa-miR-5001-3p, hsa-miR-5089-3p, hsa-miR-6783-3p, hsa-miR-4651, hsa-miR-6776-3p, hsa-miR-365b-5p, hsa-miR-93-5p, hsa-miR-1225-3p, hsa-miR-130b-3p, hsa-miR-6812-5p, hsa-miR-6737-5p, hsa-miR-5680, hsa-miR-4740-5p,
hsa-miR-1185-2-3p, hsa-miR-6509-5p, hsa-miR-4478, hsa-miR-4314, hsa-miR-873-5p, hsa-miR-4433a-5p, hsa-miR-5090, hsa-miR-144-3p, hsa-miR-1185-1-3p, hsa-miR-3622a-3p, hsa-miR-4658, hsa-miR-7844-5p, hsa-miR-3974, hsa-miR-6507-5p, hsa-miR-6810-3p, hsa-miR-193a-3p, hsa-miR-660-3p, hsa-miR-4767, hsa-miR-6840-3p, hsa-miR-124-3p, hsa-miR-3155a, hsa-miR-6749-3p, hsa-miR-10a-5p, hsa-miR-4272, hsa-miR-1236-3p,
hsa-miR-6884-5p, hsa-miR-7162-3p, hsa-miR-5008-5p, hsa-miR-4494, hsa-miR-6776-5p, hsa-miR-4667-5p, hsa-miR-6739-5p, hsa-miR-6818-5p, hsa-miR-615-3p, hsa-miR-670-3p, hsa-miR-6868-3p, hsa-miR-519d-3p, hsa-miR-892c-5p, hsa-miR-648, hsa-miR-493-5p, hsa-miR-6783-5p, hsa-miR-1238-5p, hsa-miR-500a-3p, hsa-miR-6829-3p, hsa-miR-646, hsa-miR-551b-5p, hsa-miR-92a-3p, hsa-miR-3200-3p, hsa-let-7b-5p, hsa-miR-1262,
hsa-miR-216a-3p, hsa-miR-6747-5p, hsa-miR-3681-3p, hsa-miR-8089, hsa-miR-6790-5p, hsa-miR-7848-3p, hsa-miR-616-5p, hsa-miR-371a-5p, hsa-miR-4746-3p, hsa-miR-4652-3p, hsa-miR-5007-3p, hsa-miR-15b-5p, hsa-miR-362-3p, hsa-miR-939-5p, hsa-miR-4662b, hsa-miR-4423-5p, hsa-miR-8072, hsa-miR-5196-5p, hsa-miR-320a-3p, hsa-miR-552-3p, hsa-miR-4701-3p, hsa-miR-4659b-3p, hsa-miR-2392, hsa-miR-6852-5p, hsa-miR-4308,
hsa-miR-365a-3p, hsa-miR-661, hsa-miR-4436b-5p, hsa-miR-582-5p, hsa-miR-6756-3p, hsa-miR-6132, hsa-miR-6731-3p, hsa-miR-1-3p, hsa-miR-451a, hsa-miR-342-5p, hsa-miR-4735-3p, hsa-miR-4758-3p, hsa-miR-20a-5p, hsa-miR-3662, hsa-miR-7974, hsa-miR-3943, hsa-miR-5100, hsa-miR-122-3p, hsa-miR-3692-3p, hsa-miR-4505, hsa-miR-6749-5p, hsa-miR-378g, hsa-miR-7977, hsa-miR-4647, hsa-miR-6744-3p,
hsa-miR-6890-3p, hsa-miR-216b-3p, hsa-miR-1276, hsa-miR-212-5p, hsa-miR-365a-5p, hsa-miR-3185, hsa-miR-30a-5p, hsa-miR-4722-3p, hsa-miR-2682-3p, hsa-miR-524-3p, hsa-miR-574-3p, hsa-miR-377-5p, hsa-miR-4778-3p, hsa-miR-3679-3p, hsa-miR-6825-5p, hsa-miR-6499-5p, hsa-miR-3152-5p, hsa-miR-30e-5p, hsa-miR-7112-5p, hsa-miR-3529-3p, hsa-miR-188-3p, hsa-miR-607, hsa-miR-6787-3p, hsa-miR-503-5p, hsa-miR-4666a-5p,
hsa-miR-32-3p, hsa-miR-764, hsa-miR-4699-5p, hsa-miR-378a-5p, hsa-miR-6513-3p, hsa-miR-8063, hsa-miR-192-3p, hsa-miR-6849-3p, hsa-miR-142-5p, hsa-miR-6847-3p, hsa-miR-3978, hsa-miR-4485-5p, hsa-miR-767-5p, hsa-miR-432-5p, hsa-miR-4802-3p, hsa-miR-4252, hsa-miR-3942-3p, hsa-miR-17-5p, hsa-miR-6077, hsa-miR-103a-3p
